Organism: Homo sapiens
Source: DGIdb

Targets (15):
- CCN2 (cellular communication network factor 2): NCI
- AKR1B1 (aldo-keto reductase family 1 member B): NCI
- CYP1A2 (cytochrome P450 family 1 subfamily A member 2): NCI
- MAPK8 (mitogen-activated protein kinase 8): NCI
- TPM3 (tropomyosin 3): NCI
- TP73 (tumor protein p73): NCI
- VDR (vitamin D receptor): NCI
- F8 (coagulation factor VIII): NCI
- CD1A (CD1a molecule): NCI
- PIK3CG (phosphatidylinositol-4,5-bisphosphate 3-kinase catalytic subunit gamma): NCI
- NFE2L2 (NFE2 like bZIP transcription factor 2): NCI
- JUNB (JunB proto-oncogene, AP-1 transcription factor subunit): NCI
- TNFRSF1A (TNF receptor superfamily member 1A): NCI
- GSTM1 (glutathione S-transferase mu 1): NCI
- THBS1 (thrombospondin 1): NCI

Compound: UVB
